GO term: terminal web assembly
Species: Canis lupus familiaris
Database: Gene Ontology annotations
Description: The aggregation, arrangement and bonding together of a set of components to form a terminal web.
Identifier: GO:1902896
Synonyms: terminal web formation
Parent terms: is a cortical actin cytoskeleton organization; is a membraneless organelle assembly
Aspect: biological process
Evidence codes: IEA electronic annotation

Genes annotated directly (2):
- EZR (ezrin): involved in, IEA
- VIL1 (villin 1): involved in, IEA
